PFOCR Pathway Figure Associations 2024
Organism: Homo sapiens
Source: Harmonizome
Sets of genes/proteins extracted from pathway figures in research publications using optical character recognition, updated for 2024

PER1, TF, TSC1, TSC2 (PMC3037521__F2; Selective elimination of messenger RNA underlies the mitosis-meiosis switch in fission yeast (Pathway Figure Optical Character Recognition, ))
ATM, ATR, ATRIP, CDC25A, CDC25C (PMC10610204__F4; Activation of DNA damage-induced checkpoint signaling pathway in ATM-deficient cells and mechanism of ATR inhibitor and ATM defect-induced synthesis and lethality (by Figdraw) (Pathway Figure Optical Character Recognition, ))
BAD, BAX, BID, BIK, MT-CO2 (PMC2696125__F2; Docosanoids are multifunctional regulators of neural cell integrity and fate: significance in aging and disease (Pathway Figure Optical Character Recognition, ))
AKR1C1, AKR1C2, AKR1C4, CYP2A13 (PMC2663408__F15; The Aldo-Keto Reductase Superfamily and its Role in Drug Metabolism and Detoxification (Pathway Figure Optical Character Recognition, ))
CDS1, GPI, PSD2 (PMC1201514__F1; Regulation of the PIS1-encoded Phosphatidylinositol Synthase in Saccharomyces cerevisiae by Zinc (Pathway Figure Optical Character Recognition, ))
ELK1, GRB2, MPL, NEB, SRF (PMC10144535__F7; Classical MAPK signaling pathway altered by 15 μM 7KCh treatment in mRPE cells and reversion effect exerted by 10 μM SA over this modulation (Pathway Figure Optical Character Recognition, ))
MTOR, PDK1, PTEN, SRC (PMC2635620__F2; Inhibition of each signaling molecules by natural products in insulin signaling (Pathway Figure Optical Character Recognition, ))
BARD1, BRCA1, MCM7, PTEN (PMC2734563__F2; Possible mechanisms of UbcH7 regulation of Chk1 levels sand S phase (Pathway Figure Optical Character Recognition, ))
APC, CD4, VCAM1 (PMC10526343__F1; Comprehensive Review on Neuroimmunology: Insights from Multiple Sclerosis to Future Therapeutic Developments (Pathway Figure Optical Character Recognition, ))
CTRL, LAT2, NACA (PMC10380296__F5; Significantly DEGs identified by KEGG in protein digestion and absorption pathways (ko04974) (Pathway Figure Optical Character Recognition, ))
NOTCH1, SMAD2, SMAD3, SMAD4, TGFB1 (PMC2913704__F6; TGFB1 induces Jagged1 expression in astrocytes via ALK5 and Smad3 and regulates the balance between oligodendrocyte progenitor proliferation and differentiation (Pathway Figure Optical Character Recognition, ))
BMP4, BMP7, GDF11 (PMC11275360__F4; lncRNA regulates adipocyte differentiation through TGFB/BMPs/Smad signaling pathway (Pathway Figure Optical Character Recognition, ))
IRF3, TRAF3, TRAF6 (PMC2536507__F2; Pathogen recognition systems (Pathway Figure Optical Character Recognition, ))
JAK1, MYC, PLK1 (PMC11141639__F1; Winer et al (Pathway Figure Optical Character Recognition, ))
MTOR, PDK1, PTEN, RICTOR (PMC10886467__F1; Relevant signaling pathway potentially being involved in the pathogenesis of polycystic kidney disease (PKD) and/or chronic kidney disease (CKD) (Pathway Figure Optical Character Recognition, ))
ATR, ATRIP, CRY2, TIMELESS, WEE1 (PMC1069621__F5; Two models for coupling of circadian and cell cycles (Pathway Figure Optical Character Recognition, ))
AGRP, FAS, NPY, POMC (PMC2631376__F3; Hypothalamic Malonyl-Coenzyme A and the Control of Energy Balance. (Pathway Figure Optical Character Recognition, ))
BDNF, CACNA1D, CCND1, CDC42, RHO, SRF (PMC11002130__F4; tsRNAs as inhibitors of MAPK pathway activation via targeting MAPK-related proteins (Pathway Figure Optical Character Recognition, ))
ADM, APP, HAMP, OTP (PMC10706788__F10; Pathway of purine metabolism by EHP in the early stages of infection (Pathway Figure Optical Character Recognition, ))
BCL2, CPE, HTR1E (PMC10906782__F8; Different biological activities of DCV-derived soluble CPE and sEV-CPE (Pathway Figure Optical Character Recognition, ))
G6PD, SP1, SP3, SRC, VDR (PMC10380285__F1; Influence of Single Nucleotide Polymorphisms on Vitamin D Receptor Protein Levels and Function in Chronic Liver Disease (Pathway Figure Optical Character Recognition, ))
PKD1, PKD2 (PMC2423294__F8; The PKD1/class II HDAC/MEF2 signaling pathway in skeletal muscle (Pathway Figure Optical Character Recognition, ))
BDNF, IGF1, MTOR (PMC2805706__F3; Brain foods: the effects of nutrients on brain function (Pathway Figure Optical Character Recognition, ))
CD40, LTBR, RELA, RELB, TNF (PMC2597184__F2; Nuclear Factor-kappa B Signaling in Skeletal Muscle Atrophy (Pathway Figure Optical Character Recognition, ))
CAT, CBS, DAO, ETHE1 (PMC10305525__F2; Three major H2S synthesis pathways are of enzymatic, non-enzymatic, and gut microbial origin (Pathway Figure Optical Character Recognition, ))
MLST8, MTOR, RICTOR (PMC10384750__F2; Exploring the mTOR Signalling Pathway and Its Inhibitory Scope in Cancer (Pathway Figure Optical Character Recognition, ))
MED1, MED12, POP1, SYS1 (PMC2648516__F1; SKN-1 and the Wnt effector TCF/POP-1 reveals differences in endomesoderm specification (Pathway Figure Optical Character Recognition, ))
EGFR, ERBB2, HBEGF, SRC (PMC2666387__F7; Proposed Src involvement in HCEC wound healing (Pathway Figure Optical Character Recognition, ))
MLST8, MTOR, RHEB, TSC1, TSC2 (PMC2650010__F3; Akt-dependent and independent mechanisms of mTOR regulation in cancer (Pathway Figure Optical Character Recognition, ))
BRAF, FYN, GRB2, GRB7, MDM2, PTEN (PMC10814963__F4; Proposed model for Fyn-CD133 signaling to the PI3K pathway induces melanoma intrinsic and acquired resistance to anti-cancer agent in melanoma cells (Pathway Figure Optical Character Recognition, ))
